GO term: N-acetyllactosaminide beta-1,6-N-acetylglucosaminyltransferase activity
Species: Rattus norvegicus
Database: Gene Ontology annotations
Description: Catalysis of the reaction: a beta-D-galactosyl-1,4-N-acetyl-beta-D-glucosaminyl derivative + UDP-N-acetyl-alpha-D-glucosamine = an N-acetyl-beta-D-glucosaminyl-1,6-beta-D-galactosyl-1,4-N-acetyl-beta-D-glucosaminyl derivative + UDP + H+.
Identifier: GO:0008109
Parent terms: is a acetylglucosaminyltransferase activity
Aspect: molecular function
Evidence codes: IDA direct assay; IEA electronic annotation; ISO sequence orthology

Genes annotated directly (2):
- Gcnt3 (glucosaminyl (N-acetyl) transferase 3, mucin type): enables, IDA PMID:12626393; IEA
- Gcnt2 (glucosaminyl (N-acetyl) transferase 2): enables, ISO
